Organism: Homo sapiens
Source: Probes & Drugs

Targets (4):
- KMT2A (lysine methyltransferase 2A): biochemical pActivity 4.8
- LMNA (lamin A/C): biochemical pActivity 4.85
- MEN1 (menin 1): biochemical pActivity 4.8
- TSHR (thyroid stimulating hormone receptor): biochemical pActivity 5.2

Compound: PD227661
